Organism: Homo sapiens
Source: Harmonizome dataset GeneRIF Biological Term Annotations
Set type: biological term
Association: gene-biological term associations from literature-supported statements describing functions of genes
Measurement: association by literature curation

Genes (200):
ACE, ADIPOQ, AGER, AGT, AGTR1, AKR1C3, AKT1, ALB, ALOX5AP, ANGPT1, APEX1, APOE, APP, ARRB2, BDNF, BGN, BMP2, BMP4, BRCA1, CALCA, CAMP, CASP1, CAV1, CCL2, CD36,
CDKN2A, CFL1, CISD1, CLCN3, CRYAB, CSF2, CTTN, CXCL8, CXCR2, CYB5R4, CYBA, CYBB, CYP19A1, CYP2S1, DDOST, DECR1, DHFR, DUOX1, DUOX2, DUOXA1, DUOXA2, EDN1, EDNRB, EIF4G1, ELAVL1,
ELP3, EP300, F2, F2RL1, FCGR2A, FDFT1, FLG, G6PD, GMPR2, GSTP1, H6PD, HBP1, HGF, HIF1A, HMGB1, HMGCR, HMOX1, HRAS, HSD17B1, HSD17B2, HSD17B3, HSP90AB1, HVCN1, ICAM1, IDH1,
IL12B, IL1B, IL22, IL4, IL6, ING1, INS, IRAK4, ITGA2, ITGA2B, ITGB1, ITGB3, JAK2, JUN, KL, KNG1, KRT18, LETM1, LGALS1, LTBP1, MAPK1, MAPK14, MAPK3, MAPK8, MAT2B,
MDM2, ME1, MET, MGMT, MMP12, MMP13, MMP2, MPO, MSR1, MTHFD1, MTHFR, MTOR, MUC5AC, NADK, NADK2, NCF1, NCF1C, NCF2, NCF4, NFE2L2, NFKB1, NMRAL1, NOS3, NOX1, NOX3,
NOX4, NOX5, NQO1, NSDHL, NSFL1C, NTRK2, NUAK2, OLR1, ORAI1, P2RX7, PARP1, PDE2A, PDGFB, PDIA2, PGAM2, PGD, PGF, PLA2G2A, PLA2G4A, PLAGL2, PLAU, PLCG2, PON2, POR, PPARA,
PRDX6, PREX1, PRG2, PRKAA1, PRKAA2, PRKCA, PRKCB, PRKCD, PRKCZ, PRKD1, PTGS2, PTPN1, RAC1, RAC2, RAC3, RELA, RFK, RUNX2, S100A8, S100A9, SERPINE1, SERPINF1, SIRPA, SIRT2, SLC19A1,
SLC8B1, SNCA, SRC, SSH1, STEAP3, SUMO1, TEK, TGFB1, THBS1, TIGAR, TLR4, TNF, TP53, TRPA1, TRPC1, TRPC3, TRPC6, TRPM2, TYMS, UTS2, VCAM1, VEGFA, VHL, WASF1, XPC

Gene set: nadph
